encephalopathy, acute, infection-induced
Homo sapiens, GenCC gene-disease validity submissions

Identifier: MONDO:0000166

Genes (1):
- ATP1A3 (ATPase Na+/K+ transporting subunit alpha 3): moderate (autosomal dominant, Ambry Genetics)
